optic nerve development
Danio rerio, Gene Ontology annotations

The process whose specific outcome is the progression of the optic nerve over time, from its formation to the mature structure. The sensory optic nerve originates from the bipolar cells of the retina and conducts visual information to the brainstem. The optic nerve exits the back of the eye in the orbit, enters the optic canal, and enters the central nervous system at the optic chiasm (crossing) where the nerve fibers become the optic tract just prior to entering the hindbrain.

Identifier: GO:0021554
Synonyms: cranial nerve 2 development; cranial nerve II development
Parent terms: is a cranial nerve development
Child terms with annotated genes: optic nerve morphogenesis (1); optic chiasma development (1)
Aspect: biological process
Evidence codes: IGI genetic interaction; IMP mutant phenotype

Genes annotated directly (5):
- vax1 (ventral anterior homeobox 1): acts upstream of or within, IMP PMID:12538521
- tbx5a (T-box transcription factor 5a): acts upstream of or within, IGI with ZFIN:ZDB-MRPHLNO-060328-2, ZFIN:ZDB-MRPHLNO-130123-3 PMID:24759614
- vax2 (ventral anterior homeobox 2): acts upstream of or within, IMP PMID:12538521
- tncb (tenascin Cb): acts upstream of or within, IMP PMID:12867507
- lhx2b (LIM homeobox 2b): acts upstream of or within, IMP PMID:23238723

Further genes annotated to more specific terms (2):
snf8 klf6a
